Skin - T-cells (cell type enriched in tissue)
Homo sapiens, Human Protein Atlas

Genes (55):
CASS4, TRBV7-9, CD247, SCML4, CCR4, PRKCQ, TBX21, ACAP1, CYTIP, NUGGC, CCL5, TRAV13-1, CD96, CLEC7A, IL12RB1, CCR5, CXCR4, GPSM3, KCNA3, TRBC1, IKZF3, ITK, IL10RA, CD2, CD8B,
ZNF831, LCK, SH2D1A, CXCR3, TRGC2, GPR55, CARMIL2, LY9, ICOS, TIGIT, CD3E, CD40LG, TRAT1, JAML, IL7R, SIRPG, GPR171, ARHGAP45, CARD11, CCR8, CD3D, SIT1, ARHGAP9, SLAMF1, FYB1,
CD8A, CD3G, TBC1D10C, TRAV29DV5, PTPRC
